# activin responsive factor complex

Organism: Macaca mulatta
Source: Gene Ontology annotations
Aspect: cellular component
Evidence codes: IBA biological aspect of ancestor; IEA electronic annotation

A transcriptionally active complex that binds to an activin response element (ARE) in the promoter of target genes, and is composed of two SMAD2 proteins, one SMAD4 protein and a Forkhead activin signal transducer (FAST) transcription factor.

Genes annotated directly (3):
- FOXH1 (forkhead box H1): part of, IBA; IEA
- SMAD4 (SMAD family member 4): part of, IEA
- SMAD2 (SMAD family member 2): part of, IEA

Identifier: GO:0032444
Synonyms: ARF complex
Parent terms: is a RNA polymerase II transcription regulator complex
